Organism: Homo sapiens
Source: Probes & Drugs

Targets (6):
- F10 (coagulation factor X): biochemical pActivity 5.19
- F2 (coagulation factor II, thrombin): biochemical pActivity 4.25
- KLKB1 (kallikrein B1): biochemical pActivity 5.87
- PLAT (plasminogen activator, tissue type): biochemical pActivity 4.16
- PLAU (plasminogen activator, urokinase): biochemical pActivity 5.88
- PLG (plasminogen): biochemical pActivity 6.47

Compound: UK122 (TFA)
